pbk
Homo sapiens, Harmonizome dataset GeneRIF Biological Term Annotations

PDZ binding kinase. This gene encodes a serine/threonine protein kinase related to the dual specific mitogen-activated protein kinase kinase (MAPKK) family. Evidence suggests that mitotic phosphorylation is required for its catalytic activity. The encoded protein may be involved in the activation of lymphoid cells and support testicular functions, with a suggested role in the process of spermatogenesis. Overexpression of this gene has been implicated in tumorigenesis. Alternative splicing results in multiple transcript variants. [provided by RefSeq, Jul 2013] (NCBI Entrez Gene Database, 55872)

Set type: biological term
Association: gene-biological term associations from literature-supported statements describing functions of genes
Measurement: association by literature curation

Genes (10):
BUB1B TGFB2 TGFB1 PBK LNX1 TP53 ANLN NEK2 PDZK1 TGFB3
